Kinase: MAP3K8 (mitogen-activated protein kinase kinase kinase 8)
Organism: Homo sapiens
Source: KEA3, prePPI library
Content: binding partners predicted by PrePPI

Interacting proteins (423):
AURKC, MAP3K13, STAT1, LATS1, UBD, ANKRD34B, STK17A, GRK7, MAP3K1, SBK1, HSP90AA1, GRK4, IRAK2, PRKACA, BLK, HECTD1, GABPB1, MAP3K20, MAPK10, FES, ERN1, ABI1, CSNK1E, XPO1, EPHA1,
STK4, MATK, FEM1C, PAK4, PRKCI, CAMK2G, RHOA, NFKB1, IKBKE, KALRN, SYK, PDGFRB, DDR2, CAMKK2, CSNK2A2, CDKN2A, PIM1, HSPA5, MAP4K2, MAPK15, NFKBID, RPS6KC1, PLK1, MAP3K12, HSP90AB1,
CDK9, HSPA8, MAP3K8, PRP4K, ACY3, PIM2, CCNG2, TESK2, RPS6KA6, DCLK3, CSNK1G1, LYN, HCK, MAP4K5, PRKCA, ROCK2, RPS6KA5, MAP3K10, NPR1, ILK, MAP3K2, MAP3K14, DMPK, ANKRD37, CLTC,
MINK1, RIPK2, GRK1, PRKD2, STK36, CDK10, GRK2, MAST2, IRAK1, CLK3, PDGFRA, STK32B, DYRK1A, PPFIBP2, GIT2, CCND2, MAST3, CSNK1G2, SIK2, FRK, PLK2, SPTAN1, TSSK2, MAP3K7, GRB2,
PKMYT1, IKBKB, PRKAR2A, MAP3K21, REL, TLK1, ANKRD50, PRKG2, SRPK2, MSN, CDC42BPG, JAK3, BTK, CDK15, MYLK3, ITGB2, RPS6KA4, MAPKAPK3, DSP, MAP3K19, TNIP2, MARK4, PTK6, CDK14, EP300,
CCND3, NFKB2, STIP1, DYRK3, FGFR4, PEAK1, ANKK1, EPHA3, PPFIA4, CDK17, PRAG1, SCYL2, STAT3, CLK2, ANKRD10, WNK3, PRKD3, CHUK, RPS6KB1, CLK4, FYN, PRKCQ, NFKBIZ, TGFBR1, MAP3K9,
MARK2, RELA, CASK, STK40, STAT5A, TRIO, CDKL1, DAPK1, RAF1, SGK2, TBK1, NEK10, PPP1R27, MELK, STK35, STK38L, LGALS3BP, MAP2K7, BMX, MAP3K4, ERBB2, TNIK, HIPK1, MAPK3, SGK3,
NEK11, MAST4, MAPKAPK2, PKN2, IRAK4, CDK5R1, KSR2, MAPK8, PLK3, PRKAA2, RIPK3, CDK11B, CAMK2B, DYRK4, DCLK1, MAPK4, NRBP1, PAK1, LIMK2, MAP4K3, MERTK, PIM3, AAK1, BCR, TLK2,
ULK1, WNK2, MAP2K1, PRKCD, TSSK6, MAK, ULK4, CAMK4, LRRK1, ROR1, CCND1, PTK2B, RPS6KL1, CAMK1G, ABTB2, PRKD1, PRKCG, CDKL2, NFKBIA, MAP3K3, LMTK1, NMI, CDKL5, ACAP2, RPS6KB2,
TAOK1, DAPK3, MYO3B, MARK1, PTK2, SBK2, NEK9, MAP2K4, GRK5, LMTK2, SPTBN1, ITGA4, NOTCH1, HIPK3, CIT, IRAK3, TRAF2, PSKH2, PPP1R12A, TSSK1B, RPS6KA1, STK33, CHEK1, CCNB1, RIOK3,
NEK8, MARK3, EPHA10, CALU, PRKAR2B, CSNK1D, ROCK1, BRAF, MYLK, CAMK1, MKNK1, CAMKK1, PKN3, PSKH1, CDK20, SOCS1, CDK11A, HIPK2, CDK1, TUBB, DYRK1B, EIF2AK2, SLK, IRS2, MAPK6,
SGK1, CD40, FGFR2, BMPR2, EIF2AK3, MOS, MAP4K1, AURKA, TRIB2, BUB1B, LATS2, FGR, ULK2, MAPKAPK5, PRKAB1, NFKBIE, CLK1, FGFR3, OXSR1, EZR, PDPK1, MASTL, CAMK1D, PRKCH, NUB1,
MAPK1, AKT1, PRKAA1, LIMK1, DAPK2, NIM1K, AKT3, CDK18, PDPK2P, STK39, NEK1, MAST1, HSPA9, TAOK3, TSSK4, ANKIB1, MAPK12, CCNA2, STK25, ABL2, CSNK1G3, PAK2, MAP4K4, DCLK2, ASB7,
CCNT1, CDC42BPA, CAMK2A, PLK4, PHKG1, PRKX, PPP1R12C, STK38, SPEG, RPS6KA2, TSSK3, GRK6, VRK3, ANKRD28, SIK1, COBL, NEK5, PRKACB, JAK1, JAK2, GRK3, TRAF6, MAP3K11, TBCK, CDK2,
PIN1, DDR1, ITK, NUAK1, ELAVL1, TAB2, AKT2, SIK3, GAK, RAD23B, RND1, PRKCB, KSR1, SNRK, NEK3, RPS6KA3, TEC, NEK4, PKN1, CSK, NEK6, TTBK2, LILRB1, TNK2, ANKRD22,
STK17B, ANKRD36B, ERN2, MAP3K6, PXK, PRKG1, IBTK, ACVR1C, CDC42BPB, MAP2K3, NUAK2, BRSK2, STK26, MKNK2, STK24, CAMK2D, SRC, STK3, MOK, CSNK2A1, TRIB3, GNB4, SOCS3, EGFR, STRADA,
CDK13, MAP2K5, CDKL3, GSK3B, CILK1, ARAF, CSNK1A1, TRIB1, KIT, RIPK1, STK11, ANKRD65, PRKCE, PHKG2, CSNK2A3, TTBK1, TEX14, NEK7, STK32C, MAP3K5, MAPK9, SCYL1, INVS
